# CNTNAP3

Organism: Homo sapiens
Source: Enrichr library BioPlex 2017
Set type: proteins that physically interact with the named protein or belong to its complex
Resource: http://bioplex.hms.harvard.edu/

Genes (32):
ANTXR1, APOM, ATP1B4, BTNL8, CELA3A, CLEC2D, CRISP2, CRP, DEFA1, ERLEC1, GML, GPHA2, HLA-DRA, HLA-E, INSL5, LYZL2, MGAT4C, NAAA, NRG1, OS9, PCDHGA5, PTCH1, PTPRK, SCGB1D1, SCGB1D4,
SCGB2A2, SIAE, SLAMF1, ST8SIA4, SUSD4, TAFAZZIN, TSHB
